Organism: Saccharomyces cerevisiae S288C
Source: Saccharomyces Genome Database phenotype annotations

Genes whose perturbation gives this phenotype (269):
- ADE16: null, systematic mutation set PMID:24721214
- ADH5: null, systematic mutation set PMID:24721214
- ADO1: null, systematic mutation set PMID:24721214
- AGP1: null, systematic mutation set PMID:24721214
- AIM22: null, systematic mutation set PMID:24721214
- ALP1: null, systematic mutation set PMID:24721214
- APD1: null, systematic mutation set PMID:24721214
- ARA1: null, systematic mutation set PMID:24721214
- ASC1: null, systematic mutation set PMID:24721214
- ATP1: null, systematic mutation set PMID:24721214
- ATP10: null, systematic mutation set PMID:24721214
- ATP11: null, systematic mutation set PMID:24721214
- ATP22: null, systematic mutation set PMID:24721214
- BDF1: null, systematic mutation set PMID:24721214
- BDF2: null, systematic mutation set PMID:24721214
- BEM2: null, systematic mutation set PMID:24721214
- BIK1: null, systematic mutation set PMID:24721214
- BNI1: null, systematic mutation set PMID:24721214
- BRE2: null, systematic mutation set PMID:24721214
- BRE5: null, systematic mutation set PMID:24721214
- BUB3: null, systematic mutation set PMID:24721214
- BUD26: null, systematic mutation set PMID:24721214
- CAT5: null, systematic mutation set PMID:24721214
- CBP4: null, systematic mutation set PMID:24721214
- CCM1: null, systematic mutation set PMID:24721214
- CNE1: null, systematic mutation set PMID:24721214
- COA3: null, systematic mutation set PMID:24721214
- COG6: null, systematic mutation set PMID:24721214
- COQ1: null, systematic mutation set PMID:24721214
- COQ2: null, systematic mutation set PMID:24721214
- COQ3: null, systematic mutation set PMID:24721214
- COQ6: null, systematic mutation set PMID:24721214
- COQ9: null, systematic mutation set PMID:24721214
- COR1: null, systematic mutation set PMID:24721214
- COX12: null, systematic mutation set PMID:24721214
- COX16: null, systematic mutation set PMID:24721214
- CPR5: null, systematic mutation set PMID:24721214
- CPR7: null, systematic mutation set PMID:24721214
- CRH1: null, systematic mutation set PMID:24721214
- CRP1: null, systematic mutation set PMID:24721214
- CSE2: null, systematic mutation set PMID:24721214
- CTK1: null, systematic mutation set PMID:24721214
- CTR9: null, systematic mutation set PMID:24721214
- DAK2: null, systematic mutation set PMID:24721214
- DAN4: null, systematic mutation set PMID:24721214
- DBF2: null, systematic mutation set PMID:24721214
- DEG1: null, systematic mutation set PMID:24721214
- DHH1: null, systematic mutation set PMID:24721214
- DID2: null, systematic mutation set PMID:24721214
- DID4: null, systematic mutation set PMID:24721214
- DOA4: null, systematic mutation set PMID:24721214
- DON1 (Don1p): null, systematic mutation set PMID:24721214
- DPB3: null, systematic mutation set PMID:24721214
- DRN1: null, systematic mutation set PMID:24721214
- DUN1: null, systematic mutation set PMID:24721214
- DYN1: null, systematic mutation set PMID:24721214
- DYN2: null, systematic mutation set PMID:24721214
- EGT2: null, systematic mutation set PMID:24721214
- EMI1: null, systematic mutation set PMID:24721214
- EOS1: null, systematic mutation set PMID:24721214
- ETR1 (enoyl-): null, systematic mutation set PMID:24721214
- FCY21: null, systematic mutation set PMID:24721214
- FLX1: null, systematic mutation set PMID:24721214
- FTR1: null, systematic mutation set PMID:24721214
- FYV1: null, systematic mutation set PMID:24721214
- FYV5: null, systematic mutation set PMID:24721214
- FZO1: null, systematic mutation set PMID:24721214
- GAL10: null, systematic mutation set PMID:24721214
- GCV1: null, systematic mutation set PMID:24721214
- GCV2: null, systematic mutation set PMID:24721214
- GIM5: null, systematic mutation set PMID:24721214
- GRR1: null, systematic mutation set PMID:24721214
- GSC2: null, systematic mutation set PMID:24721214
- GSH2: null, systematic mutation set PMID:24721214
- GSM1: null, systematic mutation set PMID:24721214
- HDA3: null, systematic mutation set PMID:24721214
- HMO1: null, systematic mutation set PMID:24721214
- HNT1: null, systematic mutation set PMID:24721214
- HRQ1: null, systematic mutation set PMID:24721214
- HTD2 (hydroxyacyl-thioester dehydratase HTD2): null, systematic mutation set PMID:24721214
- HUA2: null, systematic mutation set PMID:24721214
- HUR1: null, systematic mutation set PMID:24721214
- ICL1: null, systematic mutation set PMID:24721214
- IDH1: null, systematic mutation set PMID:24721214
- IFA38: null, systematic mutation set PMID:24721214
- IFM1: null, systematic mutation set PMID:24721214
- IMG1: null, systematic mutation set PMID:24721214
- INO2: null, systematic mutation set PMID:24721214
- INP2: null, systematic mutation set PMID:24721214
- INP51: null, systematic mutation set PMID:24721214
- IRC15: null, systematic mutation set PMID:24721214
- ISR1: null, systematic mutation set PMID:24721214
- IWR1: null, systematic mutation set PMID:24721214
- KAR3: null, systematic mutation set PMID:24721214
- KGD2: null, systematic mutation set PMID:24721214
- KRE6: null, systematic mutation set PMID:24721214
- LAM6: null, systematic mutation set PMID:24721214
- LAT1: null, systematic mutation set PMID:24721214
- LGE1: null, systematic mutation set PMID:24721214
- LOC1: null, systematic mutation set PMID:24721214
- LYS14: null, systematic mutation set PMID:24721214
- MAC1 (Mac1p): null, systematic mutation set PMID:24721214
- MAL33: null, systematic mutation set PMID:24721214
- MCO32: null, systematic mutation set PMID:24721214
- MCT1: null, systematic mutation set PMID:24721214
- MDH2 (malate dehydrogenase MDH2): null, systematic mutation set PMID:24721214
- MDJ1: null, systematic mutation set PMID:24721214
- MDM10: null, systematic mutation set PMID:24721214
- MDM20: null, systematic mutation set PMID:24721214
- MDM35: null, systematic mutation set PMID:24721214
- MET28: null, systematic mutation set PMID:24721214
- MFM1: null, systematic mutation set PMID:24721214
- MGA2: null, systematic mutation set PMID:24721214
- MGM1: null, systematic mutation set PMID:24721214
- MGM101: null, systematic mutation set PMID:24721214
- MIN4: null, systematic mutation set PMID:24721214
- MIP1: null, systematic mutation set PMID:24721214
- MIR1: null, systematic mutation set PMID:24721214
- MIT1 (Mit1p): null, systematic mutation set PMID:24721214
- MIX17: null, systematic mutation set PMID:24721214
- MKS1: null, systematic mutation set PMID:24721214
- MNN10: null, systematic mutation set PMID:24721214
- MPC1: null, systematic mutation set PMID:24721214
- MRM1: null, systematic mutation set PMID:24721214
- MRP10: null, systematic mutation set PMID:24721214
- MRP20: null, systematic mutation set PMID:24721214
- MRP21: null, systematic mutation set PMID:24721214
- MRPL11 (mitochondrial 54S ribosomal protein uL10m MRPL11): null, systematic mutation set PMID:24721214
- MRPL15: null, systematic mutation set PMID:24721214
- MRPL20: null, systematic mutation set PMID:24721214
- MRPL35: null, systematic mutation set PMID:24721214
- MRPL38 (mitochondrial 54S ribosomal protein uL14m MRPL38): null, systematic mutation set PMID:24721214
- MRPL40: null, systematic mutation set PMID:24721214
- MRPL8: null, systematic mutation set PMID:24721214
- MRPS35: null, systematic mutation set PMID:24721214
- MRPS5: null, systematic mutation set PMID:24721214
- MRPS8: null, systematic mutation set PMID:24721214
- MSG5 (tyrosine/serine/threonine protein phosphatase MSG5): null, systematic mutation set PMID:24721214
- MSS51: null, systematic mutation set PMID:24721214
- MST1: null, systematic mutation set PMID:24721214
- MTF1: null, systematic mutation set PMID:24721214
- MTF2: null, systematic mutation set PMID:24721214
- MTG1: null, systematic mutation set PMID:24721214
- NAM8 (Nam8p): null, systematic mutation set PMID:24721214
- NMA1: null, systematic mutation set PMID:24721214
- NNR2: null, systematic mutation set PMID:24721214
- NUP133: null, systematic mutation set PMID:24721214
- ORM1: null, systematic mutation set PMID:24721214
- OSH2: null, systematic mutation set PMID:24721214
- OXA1: null, systematic mutation set PMID:24721214
- PAR32: null, systematic mutation set PMID:24721214
- PDX1: null, systematic mutation set PMID:24721214
- PET100: null, systematic mutation set PMID:24721214
- PET111: null, systematic mutation set PMID:24721214
- PET117: null, systematic mutation set PMID:24721214
- PET130: null, systematic mutation set PMID:24721214
- PEX32: null, systematic mutation set PMID:24721214
- PHM8: null, systematic mutation set PMID:24721214
- PHO2: null, systematic mutation set PMID:24721214
- PLP1 (Plp1p): null, systematic mutation set PMID:24721214
- PMR1: null, systematic mutation set PMID:24721214
- PPN1: null, systematic mutation set PMID:24721214
- PRM6: null, systematic mutation set PMID:24721214
- PRP18: null, systematic mutation set PMID:24721214
- PTH1: null, systematic mutation set PMID:24721214
- QCR2: null, systematic mutation set PMID:24721214
- QCR9: null, systematic mutation set PMID:24721214
- QRI7: null, systematic mutation set PMID:24721214
- RAD6: null, systematic mutation set PMID:24721214
- RAI1: null, systematic mutation set PMID:24721214
- RBG1: null, systematic mutation set PMID:24721214
- REG1: null, systematic mutation set PMID:24721214
- RFX1: null, systematic mutation set PMID:24721214
- RIM9: null, systematic mutation set PMID:24721214
- RPE1: null, systematic mutation set PMID:24721214
- RPL18B: null, systematic mutation set PMID:24721214
- RPL1A: null, systematic mutation set PMID:24721214
- RPL35A (60S ribosomal protein uL29 RPL35A): null, systematic mutation set PMID:24721214
- RPL39: null, systematic mutation set PMID:24721214
- RPL42A: null, systematic mutation set PMID:24721214
- RPS21B: null, systematic mutation set PMID:24721214
- RRG1: null, systematic mutation set PMID:24721214
- RRG9: null, systematic mutation set PMID:24721214
- RSC2 (Rsc2p): null, systematic mutation set PMID:24721214
- RSM19: null, systematic mutation set PMID:24721214
- RSM7: null, systematic mutation set PMID:24721214
- RTC2: null, systematic mutation set PMID:24721214
- RTT101: null, systematic mutation set PMID:24721214
- RTT102: null, systematic mutation set PMID:24721214
- SAG1: null, systematic mutation set PMID:24721214
- SAM37: null, systematic mutation set PMID:24721214
- SCD6: null, systematic mutation set PMID:24721214
- SDC1: null, systematic mutation set PMID:24721214
- SEC22: null, systematic mutation set PMID:24721214
- SFB3: null, systematic mutation set PMID:24721214
- SFP1: null, systematic mutation set PMID:24721214
- SGS1: null, systematic mutation set PMID:24721214
- SHM2: null, systematic mutation set PMID:24721214
- SHY1: null, systematic mutation set PMID:24721214
- SIR1: null, systematic mutation set PMID:24721214
- SKG1: null, systematic mutation set PMID:24721214
- SLX1: null, systematic mutation set PMID:24721214
- SNA4: null, systematic mutation set PMID:24721214
- SND1: null, systematic mutation set PMID:24721214
- SNF4: null, systematic mutation set PMID:24721214
- SNT309: null, systematic mutation set PMID:24721214
- SOV1: null, systematic mutation set PMID:24721214
- SPO19: null, systematic mutation set PMID:24721214
- SPO21: null, systematic mutation set PMID:24721214
- SPR1: null, systematic mutation set PMID:24721214
- SPT4: null, systematic mutation set PMID:24721214
- SRB2: null, systematic mutation set PMID:24721214
- SSN3: null, systematic mutation set PMID:24721214
- SSN8: null, systematic mutation set PMID:24721214
- STP1: null, systematic mutation set PMID:24721214
- SWS2: null, systematic mutation set PMID:24721214
- TEC1: null, systematic mutation set PMID:24721214
- THI7: null, systematic mutation set PMID:24721214
- THI72: null, systematic mutation set PMID:24721214
- THO2: null, systematic mutation set PMID:24721214
- TIR3: null, systematic mutation set PMID:24721214
- TKL1: null, systematic mutation set PMID:24721214
- TMA108: null, systematic mutation set PMID:24721214
- TMA19: null, systematic mutation set PMID:24721214
- TPM2: null, systematic mutation set PMID:24721214
- TRP4: null, systematic mutation set PMID:24721214
- TSA2: null, systematic mutation set PMID:24721214
- UBP3: null, systematic mutation set PMID:24721214
- URA5: null, systematic mutation set PMID:24721214
- URE2: null, systematic mutation set PMID:24721214
- URM1: null, systematic mutation set PMID:24721214
- VAB2: null, systematic mutation set PMID:24721214
- VHC1: null, systematic mutation set PMID:24721214
- VMA16: null, systematic mutation set PMID:24721214
- VMA7: null, systematic mutation set PMID:24721214
- VOA1: null, systematic mutation set PMID:24721214
- VPS1: null, systematic mutation set PMID:24721214
- VPS41: null, systematic mutation set PMID:24721214
- VPS61: null, systematic mutation set PMID:24721214
- YAF9: null, systematic mutation set PMID:24721214
- YAP5: null, systematic mutation set PMID:24721214
- YBL100C: null, systematic mutation set PMID:24721214
- YBR184W: null, systematic mutation set PMID:24721214
- YBR209W (uncharacterized protein): null, systematic mutation set PMID:24721214
- YBR277C: null, systematic mutation set PMID:24721214
- YBT1: null, systematic mutation set PMID:24721214
- YCH1 (phosphatase YCH1): null, systematic mutation set PMID:24721214
- YCR022C: null, systematic mutation set PMID:24721214
- YDL050C: null, systematic mutation set PMID:24721214
- YDL172C: null, systematic mutation set PMID:24721214
- YDL242W: null, systematic mutation set PMID:24721214
- YFL013W-A: null, systematic mutation set PMID:24721214
- YGK3 (serine/threonine protein kinase YGK3): null, systematic mutation set PMID:24721214
- YGL188C-A: null, systematic mutation set PMID:24721214
- YGP1: null, systematic mutation set PMID:24721214
- YIL086C: null, systematic mutation set PMID:24721214
- YIR020W-A: null, systematic mutation set PMID:24721214
- YJL120W: null, systematic mutation set PMID:24721214
- YKE4: null, systematic mutation set PMID:24721214
- YKL169C: null, systematic mutation set PMID:24721214
- YLR296W: null, systematic mutation set PMID:24721214
- YME1: null, systematic mutation set PMID:24721214
- YMR317W (uncharacterized protein): null, systematic mutation set PMID:24721214
- YNL046W: null, systematic mutation set PMID:24721214
- YOR050C: null, systematic mutation set PMID:24721214
- YPF1: null, systematic mutation set PMID:24721214
- YPR039W: null, systematic mutation set PMID:24721214
- YTA12: null, systematic mutation set PMID:24721214
- ZUO1: null, systematic mutation set PMID:24721214

Phenotype: utilization of nitrogen source: decreased rate (allantoin)
Parent terms: is a utilization of nitrogen source: decreased rate
